# UAUACAU

Organism: Rattus norvegicus
Source: miEAA, miRBase Seed family mature

microRNAs (2):
- rno-miR-466b-2-3p
- rno-miR-466b-4-3p
